Organism: Aspergillus nidulans FGSC A4
Source: Gene Ontology annotations
Aspect: biological process
Evidence codes: IEA electronic annotation

Genes annotated directly (1):
- ANIA_10340 (trans-hexaprenyltranstransferase): involved in, IEA

Further genes annotated to more specific terms (25):
tdiC, horA, ausN, ANIA_06572, ANIA_03596, ANIA_09032, tdiE, ANIA_10624, ANIA_03738, ANIA_08125, COQ6, ANIA_03228, ANIA_01743, ANIA_10440, COQ7, tdiA, ANIA_04002, ANIA_08918, tdiD, ANIA_10787, ANIA_06091, ANIA_10888, ANIA_01999, coq4, tdiB

GO term: quinone biosynthetic process
The chemical reactions and pathways resulting in the formation of quinone.
Identifier: GO:1901663
Synonyms: quinone anabolism; quinone biosynthesis; quinone formation; quinone synthesis
Parent terms: is a ketone biosynthetic process; is a quinone metabolic process
Child terms with annotated genes: ubiquinone biosynthetic process (21); terrequinone A biosynthetic process (5)
